Organism: Homo sapiens
Source: miEAA, GO Annotations indirect mature

microRNAs (4):
- hsa-miR-582-5p
- hsa-miR-335-5p
- hsa-miR-205-5p
- hsa-miR-582-3p

microRNA set: regulation of kidney size (GO:0035564)
